Organism: Homo sapiens
Source: Harmonizome dataset GWAS Catalog SNP-Phenotype Associations
Set type: phenotype
Association: gene-phenotype associations by manual GWAS curation
Measurement: genetic association by data aggregation from genome-wide association and other genetic association studies

Genes (8):
RPL26P32, ADGRV1, NRG1, DLG2, FRMD4B, PHACTR1, VAMP1, KCNH8

Gene list: Hip geometry
Measurements of the hip. (Experimental Factor Ontology, EFO_0004685)
Link: https://www.ebi.ac.uk/gwas/search?query=Hip geometry
